microRNA set: integrin alphav-beta5 complex (GO:0034684)
Species: Homo sapiens
Database: miEAA, GO Annotations indirect mature

microRNAs (11):
- hsa-miR-142-3p
- hsa-miR-215-5p
- hsa-let-7b-5p
- hsa-miR-335-5p
- hsa-miR-548c-3p
- hsa-miR-196a-5p
- hsa-miR-92b-3p
- hsa-miR-218-5p
- hsa-miR-32-5p
- hsa-miR-155-5p
- hsa-miR-192-5p
